Phenotype: decreased pre-pro B cell number
Species: Mus musculus
Database: Mouse Genome Informatics, Mammalian Phenotype annotations of single-gene genotypes
Description: reduced number of pro-B cells that are CD45R/B220-positive, CD43-positive, HSA-low, BP-1-negative and Ly6c-negative; this cell type is also described as being lin-negative, AA4-positive, Kit-positive, IL7Ra-positive and CD45R-positive
Identifier: MP:0011816
Synonyms: reduced pre-pro B cell number
Parent terms: is a decreased pro-B cell number; is a abnormal pre-pro B cell morphology

Genes whose perturbation gives this phenotype (4):
- Cxcr2 (C-X-C motif chemokine receptor 2): Cxcr2<tm1a(EUCOMM)Wtsi>/Cxcr2<tm1a(EUCOMM)Wtsi>
- Ikzf1 (IKAROS family zinc finger 1): Ikzf1<tm2.1Smale>/Ikzf1<tm2.1Smale> PMID:24013668
- Runx1 (runt related transcription factor 1): Runx1<tm2.1Gss>/Runx1<tm2.1Gss> PMID:23823022
- Tle4 (transducin-like enhancer of split 4): Tle4<tm1.2Dasw>/Tle4<tm1.2Dasw> PMID:25153823
